transmission
Homo sapiens, Harmonizome dataset GeneRIF Biological Term Annotations

Set type: biological term
Association: gene-biological term associations from literature-supported statements describing functions of genes
Measurement: association by literature curation

Genes (284):
ABCB1, ABCC8, ADORA2A, AGTR1, AGTR2, AKT1, ALOX15, AP3M2, APOBEC3G, APOE, APP, AQP1, ARVCF, ARX, ATM, AVPR1A, B2M, B4GALNT1, BAG3, BDNF, BSN, BST2, C3, CA7, CACNA1A,
CACNA1H, CALCA, CASR, CCK, CCL18, CCL20, CCL22, CCL4, CCL5, CCR2, CCR5, CD207, CD209, CD24, CD34, CD4, CD81, CDK5, CDKN1B, CHD7, CHRM1, CHRM3, CHRNA3, CHRNA4, CHRNA7,
CHRNB4, CLASP2, CLDN1, CLEC4M, CNR1, COL1A1, COMT, CPLX2, CRX, CSK, CXCL12, CXCL8, CXCR4, DBH, DBI, DLG1, DLG4, DLG5, DMD, DNAAF4, DNM1, DNMT1, DOK7, DRD1, DRD2,
DRD4, DRD5, DTNA, DTNBP1, EDN1, EDNRA, EDNRB, EHMT1, EIF2S1, EN2, EPHB3, ERCC6, EYA1, FERMT3, FMR1, FN1, FTO, FUS, G6PD, GABBR1, GABRA3, GABRB1, GAD1, GEM, GFPT1,
GLC3C, GLUD1, GPHN, GPR35, GRIK2, GRIK3, GRIN2B, GRM1, GRM5, H19, HAVCR1, HBB, HIF1A, HIP1R, HIPK2, HLA-A, HLA-DQA1, HLA-DQB1, HLA-DRB1, HLA-DRB4, HLA-G, HMGCR, HRAS, HSPD1, HTR2A,
HTT, HUWE1, ICAM1, ICAM3, IDH1, IFNG, IFNL3, IGF1, IGF2, IKBKG, IL10, IL10RB, IL15, IL4R, INS, INSL3, INSR, IRS1, ITGA4, ITGAL, ITGB4, ITGB7, KCNA3, KCNA4, KCNJ5,
KCTD5, KIF5A, KIR2DS4, KLF13, LCK, LDLR, LGALS3BP, LIMK1, LRP4, LRRK2, MAD2L1, MAP2K7, MAPK1, MAPK3, MAPT, MBD3, MBL2, MCM7, MINK1, MIR134, MIR586, MLH1, MMP9, MMUT, MOG,
MRC1, MSH2, MSMB, MT-TS1, MTHFR, MUC1, MUC6, MUTYH, MYH7, MYO15A, MYO9B, NCK2, NCOR2, NF1, NF2, NGF, NIPSNAP1, NLRP3, NOD2, NOS1, NOS1AP, NOS2, NOS3, NOX3, NPBWR1,
NR4A2, NRG1, NYX, OXTR, P2RX2, P2RY1, PAK3, PAX3, PAX4, PAX7, PDK2, PDYN, PGK1, PIEZO1, PINK1, POLG, PPARG, PPIA, PRAF2, PRF1, PRKRA, PRNP, PSEN1, PTGS2, PTPRC,
PXK, RAB11A, REEP2, RELN, RGS4, ROCK1, RUNX2, S100A9, SALL1, SCARB1, SDHD, SHANK3, SLC12A5, SLC12A7, SLC17A6, SLC1A1, SLC1A6, SLC2A1, SLC4A4, SLC5A7, SLC6A1, SLC6A3, SLC6A4, SLITRK1, SMARCB1,
SNAP25, SNCA, SPN, SRC, SUPT3H, SYNE1, TAAR1, TACR1, TCOF1, TGFA, TLR2, TLR9, TM9SF1, TNF, TNXB, TP53BP1, TP53I3, TPH2, TPM1, TPM3, TRPV4, TWIST1, TXN, UBE3A, UNC119,
VAV1, VDR, VEGFA, WASF2, WFS1, WHRN, WT1, ZNRF1, ZNRF2
